Organism: Homo sapiens
Source: Enrichr library Rummagene signatures
Set type: gene sets mined from supplementary tables of open-access papers
Resource: https://rummagene.com/

Labelled up (607):
SHISA6 ST8SIA2 GCOM1 KIF26A FGD6 SPRY4 OTUD1 DLL4 SLC24A4 CFAP210 GFOD1 DYRK2 HES6 EDARADD VIPR1 BRINP2 GALR1 CRTAC1 RPS6KA5 PON3 CFAP58 C1QL2 SLC25A29 RIMS4 NPAS3
ASCL2 CC2D1A CNNM3 DRD5 GAB1 PELI2 CORO2B NRIP3 RBM38 NT5E RAB3IP MAFB MYB MSX2 DGKZ MAP7 IGFBP4 MESP1 SMOC1 CD34 PAPPA2 GRK4 MCUB ABCC8 DCK
FOXA3 GBX1 KMT5A ZBTB42 MINDY2 TMEM17 MMP15 ALK DNAJC6 GLUD2 GPR4 GLUD1 CACNA1C LRRC45 CCDC85A GAS1 GFI1 SKOR2 GABRG3 MPO CHST2 FLRT1 NATD1 IL7 PARM1
SRSF12 ZBTB8B PGM5 CLPSL2 WDFY2 INSYN1 HECA GJD3 PPP1R1B CACNA1E STXBP5L OIP5 ADGRG4 RHOU PHF21B IGDCC3 PPP1R14C SAMD1 NFKBIB PCDH8 CCKBR TACC1 EPHA6 SKIDA1 RAPH1
MAPK11 SORT1 EGFR P2RY1 ABHD15 CCDC175 FGF12 TSPAN33 STOX1 ADCY5 FGFR3 RHEBL1 HCN2 ADAMTSL3 LMO2 KCNJ10 SACK1A PLEKHH3 PELI1 SLC47A1 PITX3 CLXN CDH4 ZNRF2 NPR3
FZD8 ULK2 ITGA11 TRIM7 GAD2 GAB2 HOXA13 HHIP SLC47A2 TMEM40 TOX UQCC5 SHISAL2B LHFPL3 SLC27A6 MAPK8IP2 EPB41L4B GSG1L OVOL2 QRICH2 FAM221A CPEB3 NUTM2E CAMK2N2 CIBAR1
FAM184A EBF3 SKP2 TAL1 RTBDN DLGAP1 CITED1 SH3GL2 NUTM2B CPNE5 SLC5A8 BTG3 LRRTM1 MCIDAS MAST4 MATCAP2 MYO5C CGAS SLC32A1 FGF4 SYT9 RNF148 PPM1L SPHK1 PRTG
LRP2 SLC9A2 SRD5A2 RHBDL3 MYCT1 KLHL42 ADCY2 PDE1C GRIN3A BARX2 MAL2 ALDH1A3 TNFSF12-TNFSF13 EYA2 AREG MED12L CHRNA3 PRSS56 LRP3 NOS1AP WNT9A ADGRL4 BICDL1 GRHL1 FOXK1
ST7 GPR3 SHROOM1 CCNE1 CERS1 PDZRN3 NHERF1 HAND2 IL22RA1 MAP6D1 CBFB DBX2 RGCC HS6ST3 ZNF804A POLR2M LRRC75A TPRN GRIN1 SYT2 RAD9B AFF3 ITPRID2 AKAIN1 ADAMTS17
ACOT4 SIRT2 ONECUT1 RASSF5 PTP4A3 PCDH1 RNF19B ARHGAP44 LAMP3 RPP25 TAF4 SLC25A25 MYZAP SLC16A10 SLC37A2 CCNO ZNF704 ACP7 TBC1D8 RIPPLY3 COBLL1 ZNF878 TLE2 NAV2 ASRGL1
ADAMTS5 MPPED1 JMY EPOP EPO LRRC26 TP73 PITPNM1 FNIP2 HEY1 SHISA3 CEBPD KCNC4 DGCR6L WNT2 EBF4 LHX2 NEURL1B DOCK8 SCIN PRDM12 ANTXR2 HOXA4 LSM11 SMIM13
CDAN1 FAXC CCDC74B OSTF1 PNPLA5 WDTC1 GSC2 MTUS2 KCNG3 FNDC5 OLFM1 RASEF SHISA7 SOWAHA NOS1 RRM2 IL17D WFDC2 TCEANC2 BMP2 TNFSF12 TMEM132E STAR AP3B2 UGT8
ARRB2 UNCX CARMIL2 ASXL3 MARK1 NUTM2G PPP1R13B LGI2 WRAP73 CUX2 CDK5R1 ADCK2 MFHAS1 CNKSR2 SCRT1 MAST2 ITPR3 GPD1 GSC SS18L1 CHST8 NUSAP1 KHDRBS3 NTSR1 PLXNC1
ANKRD13B GRM8 UBALD2 CRLF1 FAM181B KCNK1 KLHL21 ARHGEF26 EPHA4 PGBD5 KCTD19 ATP12A NKX1-1 SOBP KCNQ3 LHX3 ELOVL3 VWA5B2 DSCAML1 CXXC1 KRT33A TUBG1 DNMBP TM6SF1 KCNMB3
SLC39A8 MSI1 ARFGEF3 HS3ST4 VIPR2 FBXL7 EML6 CLMN EBF2 GABRD SLC27A4 CDKN1C RTN4R NKAIN2 PDX1 BMAL2 WT1 SIX2 FOXO1 ARHGDIG KCNK5 CFAP77 POU4F3 KRT23 DMRT1
MYO1D ARHGAP20 MTURN PRRG4 KCNK2 CALB1 ASIC2 MAN1C1 SYT10 LONRF2 CDKN2D VWC2 CCND3 PINLYP SBK1 UNC5B TCF19 IRX5 ADAM22 TIAM1 NECAB1 GRAMD1C REEP1 FAM241A BBOF1
ABHD5 SKI GCH1 VSTM2A SGSM1 APBA1 PTPRN2 FZD1 CEBPA WNT4 ZMYND10 HDAC9 PTGER3 BMPER CBLN2 PARD6B ZDHHC23 GNAO1 FAM124A NTRK2 ANK1 NPAS4 CA2 WNK4 GNAL
PREX2 SH3GL3 PLXND1 PITPNC1 FOS LIMCH1 SOX18 RTL5 GALR2 DKK1 MYO6 LHX5 USP49 ANO1 SORCS1 EFNA5 ADRA2B EVA1C ADCY1 TTPA BCL2 RTN4RL1 ETV4 PDLIM3 ESPN
VGLL2 NR4A2 CCDC74A NMU KCNK13 MAP3K5 KDM7A LRRC36 POLH MAP4K2 SAC3D1 TBC1D2B TGFA NUTM2A IGFBPL1 UBE2S COLEC12 MAFF ERBB4 RAC3 DGCR6 RHOBTB2 GAB4 NPPC SGCG
LRRC56 CCNF EFNA2 ESYT2 DNAJB9 KCNB1 P2RX2 PEG10 CAMK2B DUSP7 SCN1B SH3GL1 IZUMO1 ITPKA TP53I13 KLF2 KCNK10 ZMYND15 NGEF HCN4 GDF7 HAUS2 OSR2 GABBR2 ISLR2
NUTM2F ABHD17C MBOAT1 PRKAR2B LHX1 PTF1A ARHGAP33 MPP2 KCNH8 NGFR CHST1 NELL1 GPC3 IRX4 CENPP GRK2 LRRC57 PCDH11X ROR2 NOTUM RASGRP1 DDAH1 ATRNL1 TUBG2 EMX1
LIN7B PLCL2 SRGAP1 AMOTL1 CD83 DCLRE1C DGKH STK24 LEF1 CDCP1 LHX8 INSYN2A NR4A3 FLT1 ICOSLG KCTD8 CTNND2 MNS1 SYK RYR2 HOXA10 ADAP2 ZDHHC22 CACNA1B NUTM2D
ANKS1B BMP6 PTPN22 LRRC63 COL15A1 HUNK TMEM150C SLC1A4 SYT5 TACC2 HTATSF1 RCOR2 DKK2 UBE2QL1 SEZ6 OGFRL1 PCDH11Y STMND1 TIGD3 PDXP BCL2L11 CD74 GRIK3 RIMKLA HRK
FGF5 NFATC3 TTC9 RASL11A ARG2 DONSON ISOC1 KCNQ2 TMEM201 RBP4 TENT5A IQCH CDC20B ONECUT2 PHF7 JAG2 CYP46A1 ADAMTS19 RRAGD FOXF2 RAB15 SLC18A3 CMPK2 NECAB2 FLT4
RORB ADCY9 SFT2D2 EPB41L4A FAM222A NT5M SLC30A3

Gene set: PMC6594773-aaw4640 Table S1.xlsx-KK Up list-Gene ID
Study: PMC6594773
